# P1.aap

Organism: Caenorhabditis elegans
Source: Alliance of Genome Resources curated wild-type expression

post-embryonic cell of pedigree P1.aap

Genes expressed here (1):
- pag-3 (Zinc finger protein GFI1 homolog pag-3): (Nematoda Life Stage, immunohistochemistry) PMID:11923211

Identifier: WBbt:0007209
Parent terms: is a apoptotic cell; is a post-embryonic cell
